# positive regulation of protein localization to chromatin

Organism: Gallus gallus
Source: Gene Ontology annotations
Aspect: biological process
Evidence codes: IEA electronic annotation; ISS sequence or structural similarity

Any process that activates or increases the frequency, rate or extent of protein localization to chromatin.

Genes annotated directly (2):
- CDK9 (cyclin dependent kinase 9): involved in, IEA; ISS
- VRK1 (VRK serine/threonine kinase 1): involved in, IEA

Identifier: GO:0120187
Synonyms: positive regulation of protein localisation to chromatin
Parent terms: is a positive regulation of protein localization; is a regulation of protein localization to chromatin
Regulates: positively regulates protein localization to chromatin
